Organism: Homo sapiens
Source: Enrichr library Rare Diseases GeneRIF Gene Lists
Set type: genes associated with a disease
Resource: https://www.ncbi.nlm.nih.gov/gene/about-generif

Genes (28):
- AMH (anti-Mullerian hormone)
- F5 (coagulation factor V)
- F8 (coagulation factor VIII)
- GH1 (growth hormone 1)
- GHRHR (growth hormone releasing hormone receptor)
- GLI2 (GLI family zinc finger 2)
- HESX1 (HESX homeobox 1)
- IGF1 (insulin like growth factor 1)
- IGFALS (insulin like growth factor binding protein acid labile subunit)
- IGSF1 (immunoglobulin superfamily member 1)
- INHBB (inhibin subunit beta B)
- ISL1 (ISL LIM homeobox 1)
- LHX3 (LIM homeobox 3)
- LHX4 (LIM homeobox 4)
- MIR511 (microRNA 511)
- MIR593 (microRNA 593)
- NFKB2 (nuclear factor kappa B subunit 2)
- OTX2 (orthodenticle homeobox 2)
- POU1F1 (POU class 1 homeobox 1)
- PROP1 (PROP paired-like homeobox 1)
- SECISBP2 (SECIS binding protein 2)
- SERPINE1 (serpin family E member 1)
- SHH (sonic hedgehog signaling molecule)
- SKP2 (S-phase kinase associated protein 2)
- SOX3 (SRY-box transcription factor 3)
- STAT5B (signal transducer and activator of transcription 5B)
- TBX19 (T-box transcription factor 19)
- TGIF1 (TGFB induced factor homeobox 1)

Gene set: Pituitary hormone deficiency combined 2
